Gene list: SAT
Species: Homo sapiens
Database: Harmonizome dataset Sanger Dependency Map Cancer Cell Line Proteomics
Description: cell line derived from -666 (Catalogue of Somatic Mutations In Cancer)
Link: https://cellmodelpassports.sanger.ac.uk/passports/SIDM00350
Set type: cell line
Association: gene-cell line associations by differential expression of genes across cell lines
Measurement: protein expression by mass spectrometry

Higher abundance (100):
GGACT, CHD6, PLCB3, HMOX2, NSDHL, MDK, GHDC, DSP, COL17A1, VDAC3, GOLIM4, SLC7A1, UBAC2, SYVN1, DNAJC3, TRAP1, RTTN, VTI1B, HOXC10, TJP1, MYO1B, SLC16A7, LOC440792, VCPIP1, SUCLA2,
MRPL53, IARS2, CNOT12, NEO1, PACSIN3, OXA1L, PPL, OS9, DHRS1, SLC29A2, COPS7B, KRT5, STX5, ANO1, SLC25A12, EMD, FDXR, CHD7, LOC102724978, TPX2, ZDHHC5, HRAS, KRT4, ADAM17, PROM2,
OGDH, PCDH7, SEL1L, AMOTL1, KRT14, POLE, ITGB4, GLUD1, PDIA3, SLC38A2, HSPA5, RFC2, KDSR, FAIM, CLPX, EGFR, PACSIN1, ARMC8, SYTL1, MAK16, ITGA6, PKP3, PDIA6, ERICH5, RWDD1,
DNAJB11, DSC3, SLC3A2, ERP44, OLFML2A, MOV10, CLN5, SNX33, SDF2L1, MED8, SEC23B, EPPK1, TMC5, TSPAN3, ERLIN2, HSP90B1, TMOD1, MIA3, CAV2, PLCH1, APP, AGPS, VWA8, FAHD1, SERPINB5

Lower abundance (99):
RCOR3, IRF2BP1, ATXN3, PFDN4, MTMR1, GNB1L, DSCC1, CCDC134, DDX31, RUFY1, VWA5B2, CMC1, NEUROD1, PTPRF, OSBPL5, UBE2A, PPM1A, KDM3B, NOTCH2, ATXN2, LYSMD2, TRIM4, PFN2, MAP7D3, NSUN5,
CEBPD, FADD, PLCD1, NACAD, TOM1, FERMT3, DRG2, NGRN, SQLE, RHOQ, NDUFV3, RTCA, AKR7A2, RPP30, SUPT7L, MYT1L, AMPH, USP24, GNE, IGF2BP1, SGTB, HEG1, CCDC43, GGA2, HEATR3,
ERO1B, GOLT1B, NUDT2, BID, SNUPN, PRDX2, OTUD4, GEMIN4, TOE1, CDK5, RBM42, KIF13B, MAD2L2, AACS, ARMC6, PARD3B, PKN1, SLC25A4, EXOSC3, RPL18A, APOM, EIF4E2, TAF7, DYNLT1, ATP6V0A2,
MAPRE3, PPP1R2, OSBPL2, SLC7A3, PLEKHA1, MSI2, HNRNPLL, RAPGEF2, MCRIP2, BRD1, RILPL1, CAP2, HECTD3, ZNF281, ALK, ASXL3, TBCB, ZNF593, AK6, CMPK1, TNPO3, ACTA2, BRD7, DCP1A
